Structure: M.vrpaaaaa
Species: Caenorhabditis elegans
Database: Alliance of Genome Resources curated wild-type expression
Description: Uterine muscle 2, of lineage M.vrpaaaaa.
Identifier: WBbt:0004879
Parent terms: is a um2

Genes expressed here (1):
- unc-53 (Adapter protein unc-53;Calponin-homology (CH) domain-containing protein): (Nematoda Life Stage, in situ reporter) PMID:12091307
